ZNF426 human tf ARCHS4 coexpression
Homo sapiens, Enrichr library ARCHS4 TFs Coexp

Set type: genes whose expression correlates most with the named gene across public RNA-seq samples
Resource: http://amp.pharm.mssm.edu/archs4

Genes (299):
RP11-551L14.4, RP11-749H20.3, GTF2IRD2, RP11-484L7.2, SNX27, RP11-337C18.4, SCAI, PATE4, GEMIN6, CTC-281F24.3, EPPIN, ZNF677, TEX9, ZDHHC15, CFL1P1, SRGAP1, PCDHA4, RP11-455G16.1, MMS22L, MYCBPAP, HTRA4, ZNF483, KIR3DX1, MYO15A, SLC35E3,
TCAF2, RNFT2, SPATA17, TOGARAM2, CDKL5, IZUMO1, CTD-2521M24.4, TMC7, PTGR2, AC073065.3, TRIM72, CRYBB2P1, CFAP92, CLN5, DNMT3A, FAM221A, MEIOC, CSTPP1, CSNK1A1, RP11-217O12.1, PDZD7, KCNJ5, EFCAB3, ZNF280B, PDCD6IPP2,
CTD-2554C21.2, KCTD19, ZNF26, BAZ2B, AC008072.1, RAD54L2, KIF6, GYG2P1, FBXO48, AC156455.2, ZNF738, RP11-266L9.1, EIF4E, TRIM73, FER1L5, HTR3B, ZNF527, PCBD2, STK33, C2orf92, ZNF665, DHODH, INO80C, PRDM7, CFAP97D1,
CCDC30, AL365202.1, CFAP74, CCDC125, RP11-2I17.1, CFAP69, ZBTB25, ZNF774, LINC02210, DYNAP, EFCAB11, MTRFR, ZNF286A, PDE4C, IZUMO2, TMEM116, PCDHB1, LDHAL6CP, SUZ12P1, MARVELD2, ZFP82, LRRC74B, MORN3, TEX35, SSTR2,
ZNF486, FOXL2NB, RO60, CA14, ZC3H11D, ZNF70, KIAA2012, HCAR1, SPATA6L, ZNF99, AKR1B15, CATSPERG, KCNE4, INTU, DELEC1, GSG1, NUBPL, ANKS1B, PUS7L, MAP3K13, ZNF826P, TCTN1, F2RL3, ZBTB8A, OLA1P3,
CNR2, MRPL42, ZNF713, AP4S1, GALR1, PRSS27, RP3-449O17.1, RP11-111M22.2, TSLIG3C, AMN1, AL023806.1, MPLKIP, ZNF620, C1orf167, GSTO2, KLHL7, NPFFR1, LRRC74BNL, C2orf81, C4orf36, TRAPPC3L, ZNF471, RSPRY1, EFCAB12, ZNF121,
CCDC90B, MOGAT3, LRRC57, ABCA9, ASPA, CATSPERB, CAPS2, ZBTB8B, ZNF506, SLC14A2, AC024560.3, FAM228B, LYPD5, DMAC2L, PGBD4, ZNF37BP, ZNF286B, CEP43, RP11-270M14.1, AC110926.4, ZNF480, TLCD2, HTN1, ORC4, ZNF850,
THAP5, ZNF333, ZNF284, UBE2W, PDE11A, ALG14, RP11-229P13.2, ZNF268, MEIS1, GLIPR1L2, RP11-15G8.1, DRC8, CCDC169, RP5-1000K24.2, PXMP4, ZNF891, ZC3H8, NXNL2, FBXO15, RP11-10O17.1, RSKR, CACUL1, ZNF397, FAM47E, ZNF385C,
LYRM4, C12orf60, ERCC4, RP11-343C2.10, ZNF320, CCDC122, TMEM212, ZNF829, DAAM1, WTIP, ZNF519, C3orf62, TPTE2P2, RGPD5, CYB5R5, ZNF716, RAD51D, HELB, SLFN12L, CTC-539A10.7, GPLD1, NPAP1, DCDC1, LINC02898, MTPAP,
YIPF4, KCNV1, RP11-153M7.3, PKD1L2, KB-1980E6.2, ZNF570, PCDHGA8, MCF2L2, SFXN2, ZNF814, ZNF844, OR7D2, ZNF43, SLC25A16, LHFPL5, ZNF382, TOR1AIP2, SHOX, PAAF1, RIC3, MYLK3, ZNF714, YWHAQP5, HNRNPA1P54, ACOT11,
SCLY, ZNF674, ADAMTSL3, IFT81, GTF2IP7, RP11-536C10.3, CATIP, EFCAB5, IFT38, RP11-74M13.4, TMEM192, ASB3, BCL2L14, ZNF264, HYKK, RAD52, STRN3, TMEM213, ATP1A4, XPNPEP3, ZNF347, MYO3B, ZNF793, UGGT2, SLC22A25,
CPT1C, ZNF442, CCDC144A, ALG11, EPB41L4A, SHISA9, USHBP1, ZNF8, ARHGAP28, ZNF285, ZNF813, PCDHA9, EFCAB6, ZNF431, THAP6, ZNF556, CA5A, MRPS17P1, GADL1, ADGRD2, HLA-L, ZNF562, NUGGC, TRIM59
